# ATF7 (activating transcription factor 7)

Organism: Homo sapiens
Source: ChEA3 tissue library, brain
Content: genes co-expressed with the factor in samples of this tissue

Co-expressed genes (300):
TPP1, ANKRD53, NTAN1P3, PMP22, PFN1P6, IGLVI-56, MT-CYB, NCAPGP2, TGOLN2, SUN2, CLDND1, SPOCK1, ATP1B2, MAP4, CRYAB, EFHD1, HNRNPMP1, MT-ND4L, ARHGAP1, RP1-130H16.18, MTCL2, MAG, MT-ND4, ASS1P11, TMBIM6,
GSN, AGT, CSRP1, MT-ATP6, ZCCHC24, GPR37, CAPN3, S100B, BCL6, TMBIM1, TNFAIP2, CYP27A1, PLEKHB1, RP11-315O8.1, CNP, NFIX, PLXNB3, PADI2, GPRC5B, TP53INP2, SELENON, UBA1, MT-ND2, CD164, IPO13,
HSPA2, ATN1, CIC, HHATL, TSPAN15, ITPKB, PCDHGC3, DENND5A, CDC42EP1, ARHGAP23, TUBB4A, CORO2B, TSC22D4, ABCA2, APOD, TPCN1, ANO1, FCGRT, PGAM1P12, TTYH2, MAML2, APLP1, RHOJ, TNS2, NLGN3,
POLR2A, UBE2H, DBNDD2, MAL, SIRT2, ELOVL1, SEPTIN4, PHLDB1, VSIR, SCD, PAQR6, LAMP2, SHISA4, MYRF, SSH3, SLC38A2, HEPN1, GJB1, ZBTB4, FXYD6, SRCAP, EFNA1, ACADVL, ANAPC2, AMPD2,
KLK6, LIMA1, BSG, PIGT, IGSF8, LRRC32, MT-CO1, NACAD, WNK1, MAP6D1, CMTM5, CARNS1, MOG, NDRG2, KCNJ10, ALS2, PIK3IP1, COL27A1, TSPAN9, TLE2, LRP1, WBP2, GPIHBP1, MT-CO2, DAB2IP,
CALCOCO1, VWF, TF, GRIN2C, DMBT1, ABLIM1, SFXN3, GPR146, ARSA, TNXB, CDK18, TBC1D9B, MTSS2, ARHGEF17, TMEM63A, TRIL, SEMA3B, SOX10, NACC2, AL513122.2, RUSF1, TIMP2, MTATP6P1, ANGPTL4, FA2H,
CNTN2, MAN2A2, NDRG1, PTGDS, HLA-E, TNS1, RGCC, RNASE1, LTBP3, ENPP2, S1PR5, NDST1, ITPRID2, FOXO3, BOK, ALDOC, SKI, APLNR, TIAM1, LGALS3BP, AC131097.4, CLPTM1, ADIRF, OPLAH, COPG1,
FAT2, EHD2, PI4KB, RAB7A, RNH1, LMAN1L, SEC14L1, HTRA1, RHOB, ALDOA, HIPK2, NUMA1, DYSF, SELENOP, BACE1, CBR1, SH3BP5, PEA15, PSAP, GRM4, TFE3, SPATA20, QDPR, SPTBN5, PPP1R9B,
RAB31, RUSC2, ADAM15, SLC9A3, CADM3, MT-ND5, WIPF1, PPP2R5B, COMT, ABTB1, NLGN2, NIPAL3, GABRA6, ATP6AP1, MINK1, TMEM94, FURIN, CBLN3, MAN2B1, PRRC2A, COL9A2, UGT8, OXCT2P1, GRINA, HEG1,
NEURL4, AQP1, SRGAP2, ENG, TOM1L2, GPM6B, BIN1, NR1D1, LENG8, ATP1A2, DAAM2, KLC2, BANF1P2, ATP6V0E2, IRF2BP1, CS, CTSD, PYGB, ZNF565, SLC5A11, CLIP3, KMT2D, PIP4K2A, SLC38A3, TBC1D17,
ITGB4, HSPB8, MLF2, FAM107A, MAT2A, CRAT, SEPTIN8, FAAH, PKD1, C3orf18, SLC6A9, GPR37L1, MTCL1, SERPINB6, SSPOP, HID1, INPP5J, GGT7, SLC31A2, IL16, NOMO1, SLC22A31, PC, NFIC, PIAS3,
MLC1, EIF4G2, LRRC8A, RP11-331H13.1, GTF2IP4, HSD11B1, INF2, NCOR2, CNDP1, IDUA, PLXNB1, DENND4B, RASL12, TPD52L2, TMCC2, SPEG, SIDT2, MAPK8IP3, ABCB1, ZSWIM8, ADD1, NRBP2, CDK3, CTSF, PLPP4
